# PC(20:3(5Z,8Z,11Z)/24:0)

Organism: Homo sapiens
Source: Harmonizome dataset HMDB Metabolites of Enzymes
Set type: metabolite
Association: protein-metabolite associations by manual literature curation
Measurement: association by literature curation

Genes (77):
ABCB4 APOA5 ARFGAP1 ATP10A ATP10B ATP10D ATP11A ATP11B ATP11C ATP8A1 ATP8A2 ATP8B1 ATP8B2 ATP8B3 ATP8B4 ATP9A BDH1 CEPT1 CHKA CHPT1 CLC LCAT LPCAT1 LPCAT2 LPCAT3
LRAT LYPLA1 LYPLA2 MOGAT2 PCTP PCYT1A PCYT1B PEBP1 PEBP4 PEMT PITPNA PITPNB PITPNM1 PITPNM2 PITPNM3 PLA2G10 PLA2G12A PLA2G12B PLA2G15 PLA2G1B PLA2G2A PLA2G2C PLA2G2D PLA2G2E PLA2G2F
PLA2G3 PLA2G4A PLA2G4B PLA2G4C PLA2G4D PLA2G4E PLA2G4F PLA2G5 PLA2G6 PLB1 PLCD3 PLD1 PLD2 PLD3 PLD4 PLD6 PLSCR1 PLSCR2 PLSCR3 PLSCR4 PLSCR5 PLTP PNPLA6 PTDSS1 SCGB1A1
SGMS1 SGMS2

Link: http://www.hmdb.ca/metabolites/HMDB08388
